Organism: Canis lupus familiaris
Source: Gene Ontology annotations
Aspect: biological process
Evidence codes: IEA electronic annotation

Genes annotated directly (1):
- ARRB2 (arrestin beta 2): involved in, IEA

GO term: positive regulation of synaptic transmission, dopaminergic
Any process that activates, maintains or increases the frequency, rate or extent of dopaminergic synaptic transmission, the process of communication from a neuron to another neuron across a synapse using the neurotransmitter dopamine.
Identifier: GO:0032226
Synonyms: up regulation of synaptic transmission, dopaminergic; up-regulation of synaptic transmission, dopaminergic; upregulation of synaptic transmission, dopaminergic
Parent terms: is a regulation of synaptic transmission, dopaminergic; is a positive regulation of synaptic transmission
Regulates: positively regulates synaptic transmission, dopaminergic
